Organism: Homo sapiens
Source: miEAA, miRTarBase mature

microRNAs (14):
- hsa-miR-631
- hsa-miR-4800-5p
- hsa-miR-503-5p
- hsa-miR-3661
- hsa-miR-1-3p
- hsa-miR-4657
- hsa-miR-8058
- hsa-miR-619-3p
- hsa-miR-3138
- hsa-miR-769-5p
- hsa-miR-4468
- hsa-miR-5009-5p
- hsa-miR-4764-5p
- hsa-miR-4491

microRNA set: LRWD1
